Niemann-Pick disease type B
Homo sapiens, Rat Genome Database disease ontology annotations

A Niemann-Pick disease characterized by visceral involvement only and survival into adulthood that has material basis in an autosomal recessive mutation of the SMPD1 gene on chromosome 11p15.4.

Identifier: DOID:0070112
Synonyms: acid sphingomyelinase deficiency, visceral type; Niemann Pick's disease type B; Niemann-Pick disease, adult non neuronopathic; Niemann-Pick disease, non neuronopathic type; Niemann-Pick disease, visceral; sphingomyelin/cholesterol lipidosis
Parent terms: is a Niemann-Pick disease
Evidence codes: EXP inferred from experiment; IAGP association of genotype and phenotype

Genes annotated directly (1):
- SMPD1 (sphingomyelin phosphodiesterase 1): EXP from CTD; IAGP from ClinVar; IAGP from OMIM; 27 more
